GO term: B-type glycerophospholipase activity
Species: Saccharomyces cerevisiae S288C
Database: Gene Ontology annotations
Description: A glycerophospholipase activity that cleaves both fatty acisd attached to the sn-1 and the sn-2 position of the glycerol group of a glycerophospholipid. Substrates include phosphatidylcholine and phosphatidylethanolamine.
Identifier: GO:0102545
Synonyms: B-type phospholipase activity; phosphatidyl phospholipase B activity; phospholipase B activity
Parent terms: is a glycerophospholipase activity; is a carboxylic ester hydrolase activity
Aspect: molecular function
Evidence codes: EXP inferred from experiment; IEA electronic annotation

Genes annotated directly (1):
- NTE1 (lysophospholipase): enables, EXP PMID:15044461; IEA
